AUGGAGG
Homo sapiens, miEAA, miRBase Seed family mature

microRNAs (2):
hsa-miR-1843, hsa-miR-4802-5p
